Organism: Homo sapiens
Source: Harmonizome dataset HPO Gene-Disease Associations
Set type: phenotype
Association: gene-phenotype associations by mapping disease genes to disease phenotypes
Measurement: association by data aggregation

Genes (45):
ABCA1 ATL1 CD151 COL7A1 DKC1 DSP DST FLNA GJB2 GJB6 HOXC13 IKBKG IL36RN ITGA3 ITGA6 ITGB4 KRT14 KRT17 KRT5 KRT81 KRT83 KRT85 KRT86 LAMA3 LAMB3
LAMC2 MBTPS2 NHP2 NLRP1 NOTCH1 NTRK1 PLEC POMP RAB7A RTEL1 SAT1 STING1 TERC TGM1 TINF2 TP63 TRPV3 UBE2A WNT10A WRAP53

Set: nail dystrophy
Onychodystrophy (nail dystrophy) refers to nail changes apart from changes of the color (nail dyschromia) and involves partial or complete disruption of the various keratinous layers of the nail plate. (Human Phenotype Ontology, HP_0008404)
Link: http://compbio.charite.de/hpoweb/showterm?id=HP:0008404
